# adenine/guanine mispair binding

Organism: Dictyostelium discoideum
Source: Gene Ontology annotations
Aspect: molecular function
Evidence codes: IBA biological aspect of ancestor

Binding to a double-stranded DNA region containing an A/G mispair.

Genes annotated directly (1):
- MYH (A/G-specific adenine DNA glycosylase): enables, IBA

Identifier: GO:0035485
Synonyms: A/G mispair binding; guanine-adenine mispair binding
Parent terms: is a mismatched DNA binding
